Organism: Candida dubliniensis CD36
Source: Gene Ontology annotations
Aspect: biological process
Evidence codes: IEA electronic annotation

Genes annotated directly: acts upstream of or within, IEA (18):
AAT1 AAT21 AAT22 ARG3 CD36_30270 CD36_35170 CD36_73880 CD36_86200 CHA1 GDH2 GDH3 GLY1 HOM2 HOM6 ILV1 MET15 THR4 URA2

Further genes annotated to more specific terms (81):
- MET2 (homoserine O-acetyltransferase)
- SHM1 (glycine hydroxymethyltransferase)
- LYS4 (homoaconitate hydratase)
- MET6 (5-methyltetrahydropteroyltriglutamate-homocysteine S-methyltransferase)
- CPA1 (carbamoyl-phosphate synthase (glutamine-hydrolyzing))
- MSF1 (phenylalanine--tRNA ligase)
- PUT1 (proline dehydrogenase)
- CD36_24470 (methylenetetrahydrofolate reductase (NAD(P)H))
- DFR1 (dihydrofolate reductase)
- MSW1 (tryptophan--tRNA ligase)
- CD36_73280 (proline--tRNA ligase)
- MSM1 (methionine--tRNA ligase)
- CDC60 (leucine--tRNA ligase)
- DED81 (asparagine--tRNA ligase)
- CAR1 (arginase)
- FRS2 (phenylalanine--tRNA ligase subunit alpha)
- DPS1-1 (aspartate--tRNA ligase)
- LYS12 (homoisocitrate dehydrogenase)
- SNZ1 (pyridoxine biosynthesis protein)
- CD36_10900 (uncharacterized protein)
- LYS1 (saccharopine dehydrogenase (NAD+, L-lysine-forming))
- CD36_61150 (tyrosine--tRNA ligase)
- MSK1 (lysine--tRNA ligase)
- ECM42 (glutamate N-acetyltransferase)
- NAM2 (leucine--tRNA ligase)
- CD36_08000 (kynureninase)
- LYS22 (Lys22p)
- WRS1 (tryptophan--tRNA ligase)
- ARO7 (chorismate mutase)
- CD36_63080 (putative cysteine synthase)
- ARO3 (3-deoxy-7-phosphoheptulonate synthase)
- CD36_10760 (putative glutamate decarboxylase)
- CAR2 (ornithine-oxo-acid transaminase)
- ALA1 (alanine--tRNA ligase)
- ARO4 (3-deoxy-7-phosphoheptulonate synthase)
- CD36_51480 (dioxygenase)
- LYS2 (L-aminoadipate-semialdehyde dehydrogenase)
- GLT1 (glutamate synthase (NADH))
- MST1 (threonine--tRNA ligase)
- CD36_03790 (aspartate--tRNA ligase)
- CD36_12110 (cysteine--tRNA ligase)
- CD36_73300 (asparagine--tRNA ligase)
- MET13 (methylenetetrahydrofolate reductase (NAD(P)H))
- ILV3 (dihydroxy-acid dehydratase)
- THR1 (homoserine kinase)
- CD36_28550 (isoleucine--tRNA ligase)
- ARO1 (Aro1p)
- GUS1 (glutamate--tRNA ligase)
- CD36_01400 (arginine--tRNA ligase)
- ARG5,6 (bifunctional acetylglutamate kinase/N-acetyl-gamma-glutamyl-phosphate reductase)
- ILS1 (isoleucine--tRNA ligase)
- KRS1 (lysine--tRNA ligase)
- ARG8 (acetylornithine transaminase)
- GCV1 (glycine decarboxylase subunit T)
- THS1 (threonine--tRNA ligase)
- ILV2 (acetolactate synthase catalytic subunit)
- CD36_15360 (cystathionine beta-lyase)
- GLN4 (glutamine--tRNA ligase)
- GLN1 (glutamate--ammonia ligase)
- GRS1 (glycine--tRNA ligase)
- VAS1 (valine--tRNA ligase)
- HOM3 (aspartate kinase)
- CD36_34470 (putative cystathionine beta-lyase)
- PRS (putative proline--tRNA ligase)
- GAD1 (glutamate decarboxylase)
- CD36_11480 (putative alanine--tRNA ligase)
- TYS1 (tyrosine--tRNA ligase)
- BAT22 (Bat22p)
- CD36_28230 (glutamate--tRNA ligase)
- UGA11 (Uga11p)
- GCV2 (glycine decarboxylase subunit P)
- CD36_60340 (putative serine--tRNA ligase)
- LEU42 (Leu42p)
- CD36_20740 (uncharacterized protein)
- SHM2 (glycine hydroxymethyltransferase)
- GCV3 (glycine decarboxylase subunit H)
- BAT21 (branched-chain-amino-acid transaminase)
- MES1 (methionine--tRNA ligase)
- LYS9 (saccharopine dehydrogenase (NADP+, L-glutamate-forming))
- SES1 (serine--tRNA ligase)
- SAM4 (S-adenosylmethionine-homocysteine S-methyltransferase)

GO term: amino acid metabolic process
The chemical reactions and pathways involving amino acids, carboxylic acids containing one or more amino groups.
Identifier: GO:0006520
Synonyms: cellular amino acid metabolic process; cellular amino acid metabolism
Parent terms: is a primary metabolic process
Child terms with annotated genes: arginine metabolic process (6); glutamate metabolic process (6); amino acid biosynthetic process (31); amino acid catabolic process (9); aromatic amino acid metabolic process (7); branched-chain amino acid metabolic process (5); amino acid activation (33); proteinogenic amino acid metabolic process (43); non-proteinogenic amino acid metabolic process (4)
